# porosome

Organism: Homo sapiens
Source: Harmonizome dataset COMPARTMENTS Text-mining Protein Localization Evidence Scores
Set type: cellular component
Association: protein-cellular component associations from automated text-mining of biomedical literature
Measurement: association by text-mining

A permanent cup-shaped structure at the cell plasma membrane in secretory cells. Following a secretory stimulus, secretory vesicles transiently dock and fuse at the base of porosomes and release intravesicular contents dictated by the turgor pressure generated from the swelling of secretory vesicles. (Gene Ontology, GO_0033012)

Genes (13):
- WDFY2 (WD repeat and FYVE domain containing 2)
- RAB3B (RAB3B, member RAS oncogene family)
- NMT1 (N-myristoyltransferase 1)
- GHSR (growth hormone secretagogue receptor)
- CLCN3 (Cl-/H+ antiporter 3)
- SNAP23 (synaptosome associated protein 23)
- STX1A (syntaxin 1A)
- GHRH (growth hormone releasing hormone)
- SYT1 (synaptotagmin 1)
- GHRL (ghrelin and obestatin prepropeptide)
- NSF (N-ethylmaleimide sensitive factor, vesicle fusing ATPase)
- CFTR (CF transmembrane conductance regulator)
- NPS (neuropeptide S)
